Factor: Zfp64 (zinc finger protein 64)
Organism: Mus musculus
Source: ChIP-Atlas target genes
Method: ChIP-seq peaks within 1 kb of the transcription start site, averaged over public experiments; at most 1,000 genes are listed

Genes ranked by mean peak score (204):
Hspe1, Hspd1, Zfyve1, Snx12, Zfp523, Mkx, Zfp143, Kmt2a, Prpf40a, Arl6ip6, Zfp710, Pdk1, Snw1, Ttc17, Marchf6, Mlec, Lbh, Cdk11b, Gss, Atp5po, Avpr1a, Sspn, Nap1l4, Foxj1, Zyg11b,
Spryd3, Slc25a30, H4c14, Rara, Mboat7, Lratd2, Gimap1, Sorbs1, Eapp, Gm19774, Wwox, Sdccag8, Cep170, Usp27x, Ss18, Med11, Sec62, Gstt3, Zfp296, Txnl4b, Dhx38, Kbtbd8, Mocs1, Copz1, Htra2,
Tac4, Ganab, Kcnq5, Lamc1, Afap1, Aldh3b1, Cd151, Dhx15, 2610524H06Rik, Sde2, Csrnp1, Oasl1, Tarbp2, Pole2, Slc12a5, Dtymk, Cbl, Ndst1, Acot11, Lamtor2, Mzt2, Stc2, Ndufv2, Zfp64, Rpia,
Glis3, Hemgn, Chchd2, Birc5, Bcan, Repin1, Chst13, Atp2a3, Rcbtb1, Pex3, Adat2, Pcid2, Cul4a, Pald1, Zswim6, Dnajc12, Fxn, Sympk, Nit2, Sphk2, Rpl18, Nfyc, Cyth4, Cnot1, 2610318N02Rik,
Wdsub1, Spsb3, Wdr89, Rcor3, Traf3, Osbpl1a, C1ql4, Bcl7c, Matn1, Gtf2f2, Spns1, Hnrnpdl, Tmppe, Thtpa, Nup133, Ermp1, Ap2m1, Thoc3, B4galt7, Rbm48, Pex1, Vps50, Dnajc1, Zfp609, Mrpl39,
Mrps15, Smim15, Gsn, Zfand2b, Ttpal, Tm9sf3, Clpb, Trmt44, Ovca2, Gngt2, Abi3, Psmg1, Ccne1, Supv3l1, Noc4l, Ddx51, Mettl6, Eaf1, Zrsr2-ps1, Phf5a, Id2, Commd1, Aco2, Kif3b, Polr3k,
Etv4, Dnajc30, Bud23, Prcc, Lonp1, Catsperd, Tmem242, Higd1a, Znhit3, Cyp4f13, Vps11, Me2, Lrp2, Mapk9, Snrpc, Slc35f6, Man1b1, Dus1l, Cpsf1, Mylpf, Lgals9, Nedd1, Dffa, Zc3hc1, Rab40c,
Scrib, Yipf2, Timm29, Rnf168, Ttc16, Ptrh1, Mrpl4, Rbm8a, Fancd2, Emc3, Zzz3, Rfx1, Sap30bp, Recql5, Pdgfa, Med27, Smg8, Tsn, Snrnp200, Dnaja1, Bod1, 1810024B03Rik, Nedd8, Kif2c, Gmpr2,
Cenpi, Fbxw2, Mtg1, Chmp4b
